Organism: Homo sapiens
Source: ChEA3 tissue library, lung
Content: genes co-expressed with the factor in samples of this tissue

Co-expressed genes (300):
LRRC57, DRAXIN, CHRNA7, CA6, GOLGA6L22, USHBP1, KIF6, GALR1, SLC4A5, ZNF844, AGBL4, SRGAP1, ZNF583, ADGRG4, C8orf74, WDR17, RILPL2, SCAI, ATP6V0A2, ZNF793, ZNF554, ZNF506, PRDM5, ZNF891, ZKSCAN3,
MRPS17P1, CCDC158, ZNF556, AC010886.2, ZBTB8B, CCDC38, RP11-111M22.2, NANOG, DSTYK, ZNF717, ZNF527, RP11-307A17.2, CA5A, CRX, DISP2, ZNF99, ZNF850, ZNF8, INSYN1, CATSPERG, ZNF585B, GPALPP1, SPATA21, KCNK6, PXYLP1,
PPP5D1P, KLHL33, TINCR, CHST12, MGAT4C, XKR4, CCDC30, IL40, RPS6KA5, HINFP, FEM1A, ASB18, ZNF347, VMAC, ZNG1F, UNC13C, ACBD7, CCDC122, SLC35E3, WHAMM, AP1M1, RNFT2, ZNF383, CFAP92, MPV17L,
NKAP, AMD1P4, ZNF26, FAM221A, RP11-331G2.6, KCNB1, METTL21A, TCF23, CNKSR3, PTCHD4, ADCY2, TSSC2, CCDC27, ZDHHC15, C2orf92, ZNF788P, GRIN2B, RAD51D, C4orf36, ZNF273, ZNF200, SLITRK5, ZNF562, ORAI2, NXNL2,
ATP1A2, GFOD2, DHODH, CYB561A3, C3orf70, CYB5R5, SHISAL2A, NPFFR1, STOML1, SSTR2, MAK, ZNF555, SANBR, RP11-713H12.1, ABRAXAS1, DIP2A, ZNF716, RPS3AP40, C15orf40, PNPLA1, CTB-1048E9.7, PKD1L2, EFCAB11, ZNF431, ASPA,
PCDHA4, NIBAN3, STRC, ZNF670-ZNF695, PAAF1, PEX26, DCDC1, TSLIG3C, RP11-7G12.1, GRAMD4P3, FTLP10, ZNF674, LCLAT1, LINC02898, CEP89, HNRNPA1P54, LYRM4, RP11-10O17.1, PLEKHD1, MYO15A, TAF8, SLC30A4, RP11-231P20.2, ACOT11, KCNG4,
ZNF493, NOS1, FOXL2NB, ZNF713, ACSL6, YIPF4, ASB3, ZNF785, TTC7B, SPATA6L, AC009961.2, HERC2P8, TCAF2, AC016691.2, MCF2L2, RILPL1, EYS, TMEM68, MYT1L, ZNF519, CRYBB2P1, FRRS1L, ZNF445, GADL1, HERC2P5,
TCEANC2, GNRHR2, SLC28A2, HELB, ZNF426, RP5-1000K24.2, ANKLE1, WTIP, OR7D2, TCTN1, SLC27A5, AKAP6, METTL2B, CALN1, INO80C, TEX13C, XPNPEP3, ZNF677, A1BG, ORC4, GYG2P1, KIR3DX1, XKR5, L2HGDH, RGMA,
ABHD1, LINC02210, XKR9, RP11-74M13.4, CARF, RP1L1, RDH13, ZNF665, TBC1D32, HUNK, SLC51A, RP11-153M7.3, TMEM192, COX18, ZNF492, UPF3AP3, GTF2IP13, ZNF568, CYSLTR1, MED15P9, HTN1, LRRTM4, RP11-308D16.2, GSG1, RPAP2,
AL354828.1, KIAA2012, CYP3A5, RP11-555K12.1, TMEM212, FLCN, MYLK3, CFAP69, RP11-192H23.4, GABPB2, FAM186A, CCDC125, SFXN2, CEP19, BBS5, MTRFR, RDH16, C5AR2, SAG, TMEM182, MTO1, NEGR1, GLIPR1L2, AC008132.13, PDE6A,
SHISA9, SLC29A4, ZNF37BP, HYKK, YWHAQP5, UNC80, DPY19L2P2, FBXL20, TLR10, ACACB, MORN3, ABHD18, SULT1B1, ALG11, OR4A14P, PGM5P2, TLCD2, MROH7, MAB21L3, GNPTG, LDHAL6CP, REXO1L1P, ZNF169, AL023806.1, MMS22L,
ADAMTSL3, ZC3H11D, ACSF3, RP1-76C18.1, AGO3, WDPCP, GABRG3, MED9, SERPINA10, SIGLEC8, ZNF70, RP11-345K20.2, CT476828.20, FTO, STK33, AC008072.1, RASGRP3, SHC4, C4BPB, FAM47E, TSGA13, C2CD3, CSMD3, AS3MT, ABCA9

Transcription factor: ZBTB8A (zinc finger and BTB domain containing 8A)
